Organism: Mus musculus (genes given as human orthologs)
Source: Harmonizome dataset MPO Gene-Phenotype Associations
Set type: phenotype
Association: gene-phenotype associations from phenotyping studies of knockout mice
Measurement: association by various assays depending on phenotype

Genes (9):
WNT9B, EMX2, AMHR2, DLG1, WNT7A, LAMC1, PAX8, WNT4, PAX2

Set: abnormal mullerian duct morphology
any structural anomaly of the transient embryonic drainage tubes of the embryonic kidney (mesonephric tubules) that empty into the cloaca and in the female develop into the oviducts, uterus, and vagina (Mammalian Phenotype Ontology, MP_0003826)
Link: http://www.informatics.jax.org/searches/Phat.cgi?id=MP:0003826
